Gene list: Intracranial aneurysms multiple congenital anomaly
Species: Homo sapiens
Database: Enrichr library Rare Diseases AutoRIF Gene Lists
Set type: genes associated with a disease
Resource: https://amp.pharm.mssm.edu/geneshot/

Genes (61):
ACE, ADA, AGA, AHR, ANGPTL6, APOE, BAD, C2, C3, C5, C6, CAD, CD4, CFTR, COIL, COL3A1, COL4A1, COL4A2, COL4A3, COL4A4, COL4A5, DBP, EGFR, FBN1, FGD1,
FGF23, GAL, GANAB, HP, JAG1, KIN, LCT, LRP5, MAL, MIP, MMP1, MTOR, MYC, NF1, NMS, NODAL, NSF, PCNT, PDK2, PKD1, PKD2, PKD2L1, PKHD1, PRKCSH, RAN,
REN, SACS, SEC63, SMAD3, SRCAP, TGFB2, TGFBR1, TGFBR2, TNF, TNN, VHL
